GO term: extrathymic T cell selection
Species: Rattus norvegicus
Database: Gene Ontology annotations
Description: The process of T cell selection that occurs in extrathymic locations, often resulting T cells of distinct specificities from those selected in the thymus.
Identifier: GO:0045062
Synonyms: extrathymic T lymphocyte selection; extrathymic T-cell selection; extrathymic T-lymphocyte selection
Parent terms: is a T cell selection; part of extrathymic T cell differentiation
Aspect: biological process
Evidence codes: IEA electronic annotation; ISO sequence orthology

Genes annotated directly (3):
- Il15 (interleukin 15): acts upstream of or within, ISO
- Skint10 (selection and upkeep of intraepithelial T cells 10): involved in, ISO
- Btnl3 (butyrophilin-like 3): involved in, IEA
